Organism: Gallus gallus
Source: Gene Ontology annotations
Aspect: molecular function
Evidence codes: IBA biological aspect of ancestor; IEA electronic annotation; ISS sequence or structural similarity

Genes annotated directly (2):
- CTPS1: enables, IEA; IBA
- CTPS2: enables, IEA; ISS; IBA

GO term: CTP synthase activity
Catalysis of the reaction: ATP + UTP + glutamine + H20= ADP + phosphate + CTP + glutamate.
Identifier: GO:0003883
Parent terms: is a ligase activity, forming carbon-nitrogen bonds
